# protein targeting to peroxisome

Organism: Homo sapiens
Source: miEAA, miRPathDB GO Biological process mature

microRNAs (1):
- hsa-miR-130a-3p
